GO term: protein-glutamine glutaminase activity
Species: Macaca mulatta
Database: Gene Ontology annotations
Description: Catalysis of the reaction: L-glutaminyl-[protein] + H2O = L-glutamyl-[protein] + NH4+.
Identifier: GO:0050568
Parent terms: is a hydrolase activity, acting on carbon-nitrogen (but not peptide) bonds, in linear amides; is a catalytic activity, acting on a protein
Aspect: molecular function
Evidence codes: IEA electronic annotation

Genes annotated directly (1):
- TGM2 (transglutaminase 2): enables, IEA
